Organism: Bos taurus
Source: Gene Ontology annotations
Aspect: biological process
Evidence codes: IBA biological aspect of ancestor; IEA electronic annotation; ISS sequence or structural similarity

Genes annotated directly (6):
- SACM1L (SAC1 like phosphatidylinositide phosphatase): involved in, ISS; IBA; IEA
- MTMR2 (myotubularin related protein 2): involved in, ISS; IBA; IEA
- INPP5F (inositol polyphosphate-5-phosphatase F): involved in, IBA; IEA
- PIP4P2 (phosphatidylinositol-4,5-bisphosphate 4-phosphatase 2): involved in, IEA; ISS; IBA
- INPP5E (inositol polyphosphate-5-phosphatase E): involved in, IEA; IBA
- MTM1 (myotubularin 1): involved in, ISS; IBA

Genes annotated directly: involved in, IEA (21):
INPP5J, IMPA2, PTEN, FIG4, SYNJ2, INPP5B, INPP5A, MTMR1, INPP5D, OCRL, MTMR4, IMPA1, MTMR7, BPNT1, PIP4P1, INPP5K, INPPL1, INPP1, BPNT2, MTMR3, SYNJ1

Genes annotated directly: involved in, IBA (4):
MTMR8, MTMR6, LOC521746, MTMR9

GO term: phosphatidylinositol dephosphorylation
The process of removing one or more phosphate groups from a phosphatidylinositol.
Identifier: GO:0046856
Synonyms: phosphoinositide dephosphorylation
Parent terms: is a phosphatidylinositol metabolic process; is a phospholipid dephosphorylation
